GO term: protein-DNA-RNA complex disassembly
Species: Sus scrofa
Database: Gene Ontology annotations
Description: The disaggregation of a protein-DNA-RNA complex into its constituent components.
Identifier: GO:0001117
Parent terms: is a protein-DNA-RNA complex organization; is a protein-containing complex disassembly
Aspect: biological process
Evidence codes: IEA electronic annotation

Genes annotated directly (1):
- PIF1 (PIF1 5'-to-3' DNA helicase): involved in, IEA
